# nucleoplasm

Organism: Caenorhabditis elegans
Source: Gene Ontology annotations
Aspect: cellular component
Evidence codes: IBA biological aspect of ancestor; IDA direct assay; IEA electronic annotation; ISS sequence or structural similarity; TAS traceable author statement

That part of the nuclear content other than the chromosomes or the nucleolus.

Genes annotated directly (41):
- hcp-6 (Condensin-2 complex subunit hcp-6): located in, IDA PMID:12080088
- sor-1 (Sop-2-related protein 1): located in, IDA PMID:16501168
- atfs-1 (Stress activated transcription factor atfs-1): located in, TAS
- san-1 (BUB1 N-terminal domain-containing protein): located in, IDA (existence overlaps WBls:0000007) PMID:19109417
- unc-97 (LIM domain-containing protein unc-97): located in, IDA PMID:9885243
- smc-6 (Structural maintenance of chromosomes protein 6 homolog smc-6): located in, IDA PMID:20661436
- sig-7 (Peptidyl-prolyl cis-trans isomerase sig-7): located in, IDA PMID:27541139; IEA
- usip-1 (U6 snRNA-specific terminal uridylyltransferase): located in, IDA PMID:25753661; IEA
- henn-1 (Small RNA 2'-O-methyltransferase): located in, IDA PMID:22548001; IEA
- pro-1 (Pre-rRNA-processing protein pro-1): located in, IEA; ISS PMID:16876152
- paxt-1 (Partner of xrn-2 protein 1): located in, IDA (existence overlaps WBls:0000041; part of hypodermal cell) PMID:24462208; IEA
- cgef-1 (DH domain-containing protein): located in, IDA PMID:19923324
- rmh-1 (RecQ-mediated genome instability protein 1 homolog): located in, IDA PMID:27011106; IEA
- hcp-4 (HoloCentric chromosome binding Protein): located in, IDA PMID:11402064
- hal-2 (Coiled-coil domain-containing protein): located in, IDA (part of germ cell) PMID:22912597
- mel-28 (Protein mel-28): located in, IDA (existence overlaps mitotic interphase) PMID:16950114; IEA
- let-756 (Protein let-756): located in, IDA (part of body wall muscle cell; part of neuron) PMID:16487967
- lpin-1 (LNS2/PITP domain-containing protein): located in, IDA PMID:19494125
- uaf-1 (Splicing factor U2AF 65 kDa subunit): located in, IDA PMID:21504747
- klp-19 (Kinesin-like protein klp-19): located in, IDA PMID:15452142; IEA
- rec-8 (Meiotic recombination protein rec-8): located in, IDA PMID:15063172
- sart-3 (Spliceosome associated factor 3, U4/U6 recycling protein): located in, IDA PMID:25753661; IEA
- rpa-1 (putative replication factor A 73 kDa subunit): located in, IDA PMID:22257160
- mau-2 (Maternal uncoordinated protein 2): located in, ISS; IEA
- cep-1 (Transcription factor cep-1): located in, IDA PMID:15707894
- fib-1 (rRNA 2'-O-methyltransferase fibrillarin): located in, IDA PMID:22768349; IEA
- nol-53 (Ribosome biogenesis protein NOP53): located in, ISS; IEA
- teg-1 (GYF domain-containing protein): located in, IDA (part of hermaphrodite gonad) PMID:22275078
- let-858 (Pre-mRNA-splicing factor CWC22 homolog): located in, IDA PMID:9136012
- bub-3 (Mitotic checkpoint protein bub-3): is active in, IBA | located in, IDA (existence overlaps WBls:0000007) PMID:19109417
- dpy-28 (Condensin complex subunit 1): located in, IDA PMID:18198337
- mog-2 (putative U2 small nuclear ribonucleoprotein A'): located in, IDA PMID:21504747
- nst-1 (Guanine nucleotide-binding protein-like 3 homolog): located in, IDA PMID:18725931
- wrn-1 (ATP-dependent helicase wrn-1): is active in, IBA | located in, IDA PMID:15115755; IDA PMID:22257160
- swsn-2.2 (SWI/SNF chromatin-remodeling accessory subunit 2): located in, IDA PMID:26739451; IEA
- ima-1 (Importin subunit alpha-1): located in, IDA PMID:11311162
- cdc-48.1 (Transitional endoplasmic reticulum ATPase homolog 1): located in, IDA PMID:22735043
- baf-1 (Barrier-to-autointegration factor 1): located in, IDA PMID:15728376; IDA PMID:17698609
- nxf-1 (Nuclear RNA export factor 1): located in, IDA PMID:11142376; IEA
- srrt-1 (Serrate RNA effector molecule homolog): located in, ISS
- dao-5 (Nucleolar protein dao-5): is active in, IBA | located in, IDA PMID:20405020; IDA PMID:22768349; IEA

Genes annotated directly: located in, IEA (31):
ama-1, bop-1, C04H5.1, crn-1, crn-3, dis-3, eaf-1, exos-1, exos-2, exos-4.1, F55F10.1, gldi-11, his-69, his-70, his-74, lpd-7, pqn-51, prp-19, rbm-17, rbm-7, rha-1, rnp-8, rpb-8, sbds-1, suds-3,
T01C3.2, top-2, W09C3.4, wdr-12, Y61A9LA.10, ZK795.3

Genes annotated directly: is active in, IBA (56):
- B0035.3 (Macro domain-containing protein)
- C24D10.6 (CHCH domain-containing protein)
- D1044.6 (uncharacterized protein)
- F10E7.11 (ELM2 domain-containing protein)
- F21D5.6 (Ribonuclease H2 subunit B wHTH domain-containing protein)
- F28C10.3 (Protein kinase domain-containing protein)
- F44E2.3 (uncharacterized protein)
- fnci-1 (FANCI helical domain-containing protein)
- gei-17 (E3 SUMO-protein ligase gei-17)
- hrpf-1 (RRM domain-containing protein)
- hrpf-2 (RRM domain-containing protein)
- lem-3 (Ankyrin repeat and LEM domain-containing protein 1 homolog)
- let-526 (ARID domain-containing protein)
- lin-39 (Homeobox protein lin-39)
- lin-40 (DIOX_N domain-containing protein;ELM2 domain-containing protein)
- lin-9 (Protein lin-9)
- mab-5 (Homeobox protein mab-5)
- mbl-1 (Muscleblind-like protein)
- melo-1 (Periphilin-1 C-terminal domain-containing protein;RRM domain-containing protein)
- miz-1 (SP-RING-type domain-containing protein;Zmiz1 N-terminal tetratricopeptide repeat domain-containing protein)
- nasp-1 (Protein NASP homolog 1)
- nasp-2 (Tetratricopeptide SHNi-TPR domain-containing protein)
- nhl-2 (B box-type domain-containing protein)
- nhl-3 (B box-type domain-containing protein;RING-type domain-containing protein;Tripartite motif-containing protein 2)
- pqn-87 (MATH domain-containing protein)
- pro-2 (Nucleolar complex protein 2 homolog)
- psme-3 (Proteasome activator PA28 C-terminal domain-containing protein;Proteasome activator complex subunit 3)
- R04A9.7 (Non-specific serine/threonine protein kinase)
- rad-23 (UV excision repair protein RAD23)
- rbm-12 (RRM domain-containing protein)
- rnp-5 (RRM domain-containing protein)
- rskn-1 (Putative ribosomal protein S6 kinase alpha-1;Ribosomal protein S6 kinase)
- rskn-2 (Putative ribosomal protein S6 kinase alpha-2;Ribosomal protein S6 kinase)
- rsks-1 (Ribosomal protein S6 kinase beta)
- rsp-7 (putative splicing factor, arginine/serine-rich 7)
- sem-5 (Sex muscle abnormal protein 5)
- shq-1 (Protein SHQ1 homolog)
- sir-2.1 (NAD-dependent protein deacetylase sir-2.1)
- smk-1 (Serine/threonine-protein phosphatase 4 regulatory subunit 3-like central domain-containing protein)
- sym-2 (RNA-binding protein sym-2;RRM domain-containing protein)
- T04H1.5 (G patch domain-containing protein 11)
- T07F8.4 (ELM2 domain-containing protein)
- T11G6.5 (DBH-like monooxygenase protein 1;SET domain-containing protein)
- T19D7.6 (LRRcap domain-containing protein)
- T26A8.4 (C3H1-type domain-containing protein)
- tam-1 (RING-type domain-containing protein)
- tdp-1 (Tar DNA-binding protein homolog 1)
- trmt-10A (tRNA (guanine(9)-N(1))-methyltransferase)
- trmt-10C.1 (RNA (guanine-9-)-methyltransferase domain-containing protein 1)
- trmt-10C.2 (tRNA MethylTransferase)
- Y39B6A.1 (Histidine-rich glycoprotein-like)
- Y39E4B.6 (IK cytokine;Smad nuclear-interacting protein 1)
- Y55F3AM.9 (Ubiquitin carboxyl-terminal hydrolase)
- zfp-3 (C3H1-type domain-containing protein)
- ztf-27 (C2H2-type domain-containing protein)
- ztf-3 (C2H2-type domain-containing protein)

Further genes annotated to more specific terms (185):
arp-6, ash-2, athp-1, B0336.13, casc-3, ccar-1, ccnk-1, cdc-5L, cdc-73, cdk-12, cdk-7, cfp-1, chd-3, cit-1.1, cit-1.2, cpf-2, ctr-9, cyh-1, dcp-66, div-1, dot-1.1, egl-27, ekl-4, elb-1, elc-1,
elc-2, ell-1, elof-1, elpc-4, emb-5, evl-18, exc-7, F02E9.10, F10E9.4, F21D5.7, F28F8.7, F54F7.10, frg-1, gcna-1, gei-13, gtf-2A2, gtf-2E1, gtf-2E2, gtf-2F1, gtf-2F2, gtf-2H1, gtf-2H2C, gtf-2H3, gtf-2H4, gtf-2H5,
hcf-1, hda-1, hda-10, hda-11, hda-2, hda-3, hda-4, hda-5, hda-6, hmg-3, hmg-4, hsf-1, jmjd-3.1, jmjd-3.2, jmjd-3.3, K04F10.7, K07A1.15, leo-1, let-418, lin-53, lsy-2, mbd-2, mcrs-1, mes-2, mes-6,
mnat-1, morc-1, nrde-2, pafo-1, parn-2, pfs-2, pis-1, pqbp-1.1, pri-1, pri-2, psf-1, psf-2, psf-3, psme-4, rad-54.L2, rba-1, rbbp-5, rbd-1, rcor-1, rmh-2, rnp-1, rnp-4, rpb-10, rpb-11, rpb-12,
rpb-2, rpb-3, rpb-4, rpb-5, rpb-6, rpb-7, rpb-9, rsp-2, rsp-3, rsp-4, rsp-5, rsp-6, rsr-2, rsy-1, rtfo-1, ruvb-1, ruvb-2, saeg-1, saeg-2, sel-13, set-1, set-16, set-2, sin-3, sld-5,
smo-1, sop-2, sox-4, spop-1, spr-1, spt-16, spt-4, spt-5, ssl-1, sup-12, sut-2, sut-6, swd-2.1, swd-2.2, syd-9, sydn-1, T24C4.5, T28B8.3, T28B8.4, taf-1, taf-10, taf-11.1, taf-11.2, taf-11.3, taf-12,
taf-13, taf-2, taf-3, taf-4, taf-5, taf-6.1, taf-6.2, taf-7.1, taf-7.2, taf-8, taf-9, tbp-1, tcab-1, tceb-3, tdpt-1, tdrd-3, tgs-1, twnk-1, unc-75, utx-1, vab-23, vps-72, vrk-1, W03F9.1, wdr-5.1,
wdr-5.2, wdr-5.3, xpb-1, Y105C5A.1, Y43F8C.6, Y48A6C.4, Y54E2A.8, Y57G11A.5, zfp-1, zhit-1

Identifier: GO:0005654
Parent terms: is a cellular anatomical structure; part of nuclear lumen
Child terms with annotated genes: histone deacetylase complex (32); nuclear pre-replicative complex (1); transcription elongation factor complex (26); nuclear body (58); DNA replication preinitiation complex (5); histone methyltransferase complex (26); nuclear DNA-directed RNA polymerase complex (59)
